Organism: Homo sapiens
Source: miEAA, miRWalk Organs mature

microRNAs (8):
hsa-miR-141-3p, hsa-miR-145-5p, hsa-miR-18a-5p, hsa-miR-19a-3p, hsa-miR-205-5p, hsa-miR-21-5p, hsa-miR-214-3p, hsa-miR-375-3p

microRNA set: Neurites
